# LHX5 (LIM homeobox 5)

Organism: Homo sapiens
Source: ChEA3 tissue library, all tissues
Content: genes co-expressed with the factor in samples of this tissue

Co-expressed genes (300):
UNCX FIMP1 MAP6 CELF5 NACAD SCRT1 CDKN1C LHX2 NHLH1 RP11-325O24.5 FNDC5 ISLR2 KIF5C GDAP1L1 NICOL1 PCBP4 DDAH2 TIMM44 NEFM MAP1B NPM1P40 MEX3A LINGO1 RIPPLY3 CNIH2
RPS15AP38 KLHL35 PHF21B NKAIN4 BARHL2 LHX1 RP11-232D9.1 ELAVL4 NAV1 STMN4 GPM6A ELAVL3 INSM1 STMN2 GPC2 INSM2 TMEM163 TPSG1 ASIC1 MYT1 GNG8 DCC INA FEZF1 CNGB1
EMX2 SLIT1 TUBA1A TARDBPP1 ATCAY STAG2 APC2 EOMES RP11-283C24.2 TAGLN3 ZFHX4 SIX3 KLC1 GNAZ GAL3ST4 H3-3A TUBB2B H3P6 TCAF1 DPYSL3 CELF3 CACNB3 DPYSL4 ZFTA NKAIN1
PAGR1 DTX3 PATE1 MORN4 CAMK2N2 IGSF21 RP5-878I13.1 TUBB3 ELFN1 PSG2 TBR1 UCHL1 CABP7 BRSK2 STMN3 PRRG3 CTXN1 RSPO3 SBK1 SYNGR3 EFS KLHDC8B HAUS6P2 SVBP RND2
GREB1L PTH2 GPR153 FAM171A2 DENND6B GNG3 KHDRBS3 ZMYM5 ARMCX7P RNF146 MPP3 ZSCAN18 FAM227A CASTOR3P DMRTA2 HNRNPA1P40 MAGEF1 EBF3 CHST8 RP11-472B18.1 ZNF48 GAREM2 KAT7 DNER PRSS33
CNTN2 SINHCAFP3 LEMD1 FZD3 DPYSL5 PGM5P2 ANO8 INAFM1 SMIM11B AC009014.3 MSANTD3-TMEFF1 JPT1 C1orf122 CPNE9 NPIPA3 GNG4 NEDD4L RPL17P25 NEFMP1 CAMKV NOVA1 ADCY2 TPBGL GRM8 TAC3
RP11-468H14.1 UBE2E3 RPL7AP33 MDK TMEM169 RP11-365F18.3 SANBR CHRNA4 TUBB2A MAGED4B SNN DRC5 HNRNPA1P54 NDN TMEM200C GTF2IP1 RBMX2P5 OR1AB1P RP11-632K20.6 ZNF618 HSD11B1L CTD-2218G20.1 ZNF738 SSBP3 DRAXIN
RTN2 NFASC CPT1C GNRHR2 CNTNAP2 REM2 SCRT2 PPP1R1A ZNF302 TMEM121B NMD3 EFNA3 GDF1 ZNF506 MAB21L3 SHC2 DNAJB5 CRMP1 ZNF428 RP11-684B2.3 ZNF652P1 CEP19 SRGAP3 SPINK9 NEDD8
TEKT2 ZNF382 SAT2 NALF1 RIMKLA RP4-569D19.5 GUSBP3 RBP1 SAG ZBTB8A OAZ2 TENM4 SENP7 KIF3A PRR4 SHOX ST8SIA2 AC007365.4 SEMA4F DLL3 LENG9 NIPSNAP1 AGPAT4 RRN3P3 MED19
GMFB IGF2BP2 AF277315.13 TRH PRMT8 PNISR IRGQ IGFBPL1 CAGE1 CTA-276O3.4 BASP1 RPSAP48 RGPD1 ONECUT3 TCP10L PTPN5 TTC3 GDF11 SLC17A6 CCNI RCN2 FBLL1 CHD7 LSAMP LUC7L
LRRC4C ANKRD13B ODF2L IGHVII-30-43 BAALC FAM241B DCTN2 KRT18P38 GNAS DIO3 MINDY2 SYT5 ENO2 NCAM1 RP11-34P1.2 CENPV SMARCA4 DBNDD1 RAB15 RD3 RTF1 NDUFB8 PCDHB15 CACFD1 RP11-382A20.3
LRRC55 GAP43 ROBO3 ATP6V1G2 SRRM3 CECR2 ANKRD26 RGMB ZC3H8 RP11-542C16.2 RPS15AP11 MIDN KLHDC8A GDI1 MAP2 APLP1 BTBD9 RPL13P6 AC093826.1 PRR36 TCEAL5 TMEM8B ZFR2 MYL6B TTC9B
